Organism: Homo sapiens
Source: Probes & Drugs

Targets (4):
- OPRD1 (opioid receptor delta 1): cellular pActivity 6.05
- OPRK1 (opioid receptor kappa 1): cellular pActivity 6.31
- OPRL1 (opioid related nociceptin receptor 1): cellular pActivity 7.23
- OPRM1 (opioid receptor mu 1): cellular pActivity 6.42

Compound: PD179487
